Organism: Homo sapiens
Source: Harmonizome dataset DisGeNET Gene-Disease Associations
Set type: disease
Association: gene-disease associations curated from genetic association studies
Measurement: genetic association by data aggregation from genome-wide association and other genetic association studies

Genes (9):
- CAST (calpastatin)
- F3 (coagulation factor III, tissue factor)
- IL6 (interleukin 6)
- LCN2 (lipocalin 2)
- PPID (peptidylprolyl isomerase D)
- PPIF (peptidylprolyl isomerase F)
- SERPINE1 (serpin family E member 1)
- SMUG1 (single-strand-selective monofunctional uracil-DNA glycosylase 1)
- TNF (tumor necrosis factor)

Gene set: Post Cardiac Arrest Syndrome
Link: https://www.disgenet.org/browser/0/1/0/C4285706
